Organism: Homo sapiens
Source: ChEA3 tissue library, circulatory
Content: genes co-expressed with the factor in samples of this tissue

Co-expressed genes (300):
HELB ZNF37BP GPR155 ANKRD20A19P ACSM2B CCDC30 KLF8 TIGD1 CYB5R4 TTC34 GADL1 TEX9 AKR1B15 GOLGA2P5 BMS1P1 DDHD1 SERPINA10 ZNF788P DELEC1 RP11-124L9.2 KIAA0825 ZNF233 KLRD1 ZNF440 PHC3
HLA-L ZBTB37 KIAA2012 PFN1P2 ERVW-1 STK33 POU5F2 NIBAN3 CAPS2 DLEU1 CCDC125 RP11-1023L17.1 ATXN3 NOTCH2NLA ZEB2 CCDC171 OLA1P3 B4GALNT2 ALPK1 EPPIN POLR1HASP KANSL1L LHFPL5 UNC80 ZNF44
SHPRH TRAPPC3L KYNU WHAMMP3 RP11-504P24.3 RP11-153M7.3 ASPA GOLGA2P11 RP11-308D16.2 ZNF154 ZBTB25 RP11-484L7.2 ZNF655 ZNF37A ZNF441 AL023806.1 N4BP2L2 ABHD12B EFCAB6 PUS7L NPAP1 VNN3P CFAP69 IGFL4 CDKL5
C4BPB ATP6AP1L RP11-646I6.3 GLB1L3 CTD-2311M21.2 NXNL2 ZNF670-ZNF695 SPEF2 FGF13 ZNF562 FAM47E ZNF506 TMC2 UBN2 PDE6A ZC3H11D ANKRD36BP2 BLOC1S6 TPH2 MKLN1 TMEM45A AP3B2 RP11-33B1.1 PGBD2 AL136097.1
PARP15 KCNB1 ASB4 PCDHA4 UTS2B B3GAT1 CTD-2554C21.2 MTRFR RPAP2 CLN5 STK3 RP11-231N9.1 SPATA6L CLEC4E EYS WFDC1 ZNF621 LINC02898 CHP2 MAGI2 DYNAP AGO3 DMTF1 AC073333.1 MBD5
ZNF445 WDFY2 ZNF605 ACSM2A CCDC122 CC2D2B GALR1 SHC4 TMPRSS4 ZNF529 SMAD2 S100PBP IKZF3 CCDC148 BRWD1 TEX35 INTS6 C2orf81 GPR18 ATXN7 ZNF546 GABPB2 UGT1A1 RP11-386I23.1 AC008072.1
ZNF814 WHAMMP2 KRABD5 ZNF780B ADH4 SBSPON LCN15 KMT2C APOL4 TCEANC2 NOPCHAP1 ZNF347 TSHZ2 KCNV1 NAIP ADCY2 KCNJ13 FTO ZNF891 SSBP2 EFHC1 ZNF470 CCDC7 MYSM1 HLA-DQA1
AC092881.1 BCLAF3 SYT15 NUDT16L2P CHRM5 ZFP14 SLC35A3 DPY19L2P2 RP11-9J18.1 NHLRC3 CARINH ATP10B SULT1C5P PRDM5 RP11-848G14.5 SMG1 ZDHHC15 RP11-203I2.2 CYB5R5 INO80D RP11-455G16.1 PTGR2 ADGRG2 MTO1 VMP1
SHISA9 SLC27A5 OR11A1 USP45 NPIPB4 ZNF736 CATSPER2 ODF2L CA5B ADGRE2 ZDHHC17 LECT2 AC008810.1 AL135745.1 ZNF280D TTC39B MAK CYP46A1 C12orf76 ZNF519 CFL1P1 ARHGAP15 SCART1 RP11-22B10.3 HTN1
AC024560.3 CCDC91 FAM241A ZNF264 UNC13C WDPCP CD38 RP11-453N18.1 TET2 KDM7A FMN1 CYSLTR1 LASP1NB HOOK3 ZNF780A PTEN NEDD4 NF1 NEGR1 RP11-226E21.4 RP11-307A17.2 ANKLE1 ZNF549 LRRTM2 ZSCAN30
MINDY2 TMEM229B NWD1 ACSBG1 L2HGDH ZBTB44 THAP6 RP11-437B10.1 ZNF471 PPP5D1P ARID1B JAK2 ZNF667 USF3 ORC4 RGMA ZNF774 ZNF224 AP002962.1 GCSAML LYST GK5 GPATCH2L SLC35E3 DCHS2
SPATA6 WTIP DHFR2 OPRM1 KIR3DX1 SYNE2 DNAJC24 TMEM236 XKR4 SPDYE16 SIGLEC10 ZNF383 GLIPR1L2 SCAF11 REV3L LNPEP TPTEP1 XRCC2 POLK EFCAB13 SLC25A16 ABO RBMS3 USP15 MON2

Transcription factor: ZNF439 (zinc finger protein 439)
